Gene list: Oocyte:Embryo
Species: Homo sapiens
Database: Enrichr library CellMarker Augmented 2021
Set type: marker genes of a cell type
Resource: http://biocc.hrbmu.edu.cn/CellMarker/

Genes (86):
ZNF407 CEP78 GRTP1 PSMA2 ITGB3BP TFG CHIC1 TSPAN7 DYNC2H1 DHX32 MEST RFESD RAI14 DNAJC3 LRRC49 ABCC4 RAPGEF6 GOPC CENPE EPB41L5 DCLRE1A TIFA CLSTN2 EIF4A2 DEPDC7
ABCA5 PAPSS1 LMO3 PCMTD1 C5orf22 GRM8 SKP1 NUP37 SPIRE1 DUSP19 SHE IRAG2 NID2 MFAP3L NUP133 TRAK1 FBXO43 MCCC2 DCUN1D5 REXO2 NARS2 ZC3H8 RPIA THOC7 TDRD6
UBE2U TMCC1 GNPDA2 RHOT1 LAMB1 ARV1 PTPRK AMPD3 MEAF6 LRCH1 SNX25 ITGAE ANKRA2 SP2 GGCT WASF3 LONRF1 PER3 POLB MCTP2 C5orf34 HOOK2 ZC3H7A TAPT1 KIF15
IGSF11 METTL9 PAN2 TMEM131 HOOK1 CREB1 MAL2 LANCL1 CNN3 ABI3BP PPM1A
